protein localization to cell periphery (GO:1990778)
Caenorhabditis elegans, WormEnrichr library GO Biological Process GeneRIF Predicted zscore

Set type: genes predicted for the term from their co-expression with genes already linked to it

Genes (200):
abi-1 acs-13 aka-1 ani-1 ari-1.4 bath-42 C08F8.3 C27D9.1 C42C1.8 C49F5.6 C50B6.3 C50E3.5 cbd-1 cdc-25.1 cdc-48.1 ced-3 cey-2 cey-3 cgh-1 cpb-3 cpg-1 crml-1 cyb-2.1 cyb-2.2 cye-1
czw-1 D1044.6 daf-18 deps-1 dgtr-1 dnj-5 dnsn-1 drp-1 drsh-1 dsb-2 duo-3 dut-1 efl-1 egg-1 egg-2 egg-3 egg-4 egg-5 egg-6 elli-1 ent-5 era-1 ergo-1 F02E8.4 F14D7.2
F23D12.2 F26G1.1 F31F6.1 F31F6.2 F31F6.3 F40F8.11 F41G3.6 F46B6.5 F52B5.2 F54E12.2 F55A12.5 F56C9.6 gfat-2 gla-3 gld-1 gld-3 gldi-5 gln-5 glp-1 gon-14 gpd-1 gpd-4 gyg-2 H04D03.2 hat-1
hcp-1 him-17 hira-1 hop-1 hpo-40 hrde-1 hsr-9 icp-1 ifet-1 ima-1 ima-2 imb-2 ints-7 isw-1 K09E3.7 K12D12.5 klc-1 let-99 lex-1 lotr-1 marc-3 mcm-10 mcm-2 mcm-3 mdt-8
meg-1 meg-2 meg-3 meg-4 memi-1 memi-2 memi-3 mes-1 mes-4 mex-1 mex-5 mex-6 mig-5 mip-1 mip-2 mre-11 mrp-4 msh-6 mut-7 nasp-2 nefr-1 nemp-1 nos-1 npp-10 npp-14
npp-9 ntl-2.2 oma-2 oops-1 orc-1 orc-4 pash-1 patr-1 pgap-1 picc-1 plk-1 pold-1 ptr-2 puf-11 puf-3 puf-5 puf-6 puf-7 pup-2 R04D3.3 R09A8.2 R119.1 rad-51 rad-54.L rcor-1
rga-3 rif-1.1 rme-2 rmh-1 rnp-8 rnr-1 rpn-2 rpn-9 samp-1 scc-1 sep-1 sin-3 snpc-1.2 spn-4 spt-16 sqv-5 srgp-1 sumv-1 sup-17 T06D4.1 T07C4.3 T22D1.5 T24D1.2 tbc-2 tbcd-1
tcab-1 tim-1 trcs-1 trcs-2 uba-1 ubxn-6 ufd-3 unc-71 usip-1 usp-46 usp28 W03C9.2 W06B4.1 wago-1 wdr-5.3 wee-1.3 xnd-1 Y24F12A.1 Y43E12A.3 zif-1 zipt-7.1 ZK973.1 zwl-1 zyg-11 zyg-12
